Organism: Escherichia coli K-12
Source: Gene Ontology annotations
Aspect: molecular function
Evidence codes: EXP inferred from experiment; IDA direct assay; IEA electronic annotation

Genes annotated directly (2):
- ppnP: enables, EXP PMID:27941785; IEA
- udp: enables, IDA PMID:16751; IEA

GO term: uridine phosphorylase activity
Catalysis of the reaction: uridine + phosphate = uracil + alpha-D-ribose 1-phosphate.
Identifier: GO:0004850
Parent terms: is a pyrimidine-nucleoside phosphorylase activity
